ceramide catabolic process
Gallus gallus, Gene Ontology annotations

The chemical reactions and pathways resulting in the breakdown of ceramides, any N-acetylated sphingoid.

Identifier: GO:0046514
Synonyms: ceramide breakdown; ceramide catabolism; ceramide degradation
Parent terms: is a ceramide metabolic process; is a sphingolipid catabolic process
Child terms with annotated genes: ganglioside catabolic process (7); glycosylceramide catabolic process (4)
Aspect: biological process
Evidence codes: IBA biological aspect of ancestor; IEA electronic annotation

Genes annotated directly (6):
- A0A8V0ZPL7: involved in, IEA
- ACER1 (alkaline ceramidase 1): involved in, IBA; IEA
- ACER2 (alkaline ceramidase 2): involved in, IBA; IEA
- ASAH1 (N-acylsphingosine amidohydrolase (acid ceramidase) 1): involved in, IEA
- CEL (carboxyl ester lipase): involved in, IBA
- LOC121113366 (neutral ceramidase-like): involved in, IEA

Further genes annotated to more specific terms (11):
HEXB, GM2A, LOC107049673, LOC107050229, GBA2, GALC, NEU2, GLB1, NEU4, HEXA, NEU3
